methylmalonic aciduria and homocystinuria type cblC
Homo sapiens, Alliance of Genome Resources disease annotations

A methylmalonic acidemia that has material basis in deficiency in synthesis of both AdoCbl and MeCbl (cblC) and is characterized by decreased levels of the coenzymes adenosylcobalamin (AdoCbl) and methylcobalamin (MeCbl), which results in decreased activity of the respective enzymes methylmalonyl-CoA mutase.

Identifier: DOID:0050715
Synonyms: cobalamin C deficiency; COBALAMIN C DISEASE; cobalamin-C methylmalonic acidemia and homocystinuria; MAHCC; methylmalonic acidemia and homocystinuria, cblC type; methylmalonic aciduria and homocystinuria, vitamin B12-responsive
Parent terms: is a vitamin B12 deficiency; is a digenic disease; is a Methylmalonic Aciduria and Homocystinuria
Evidence codes: IAGP association of genotype and phenotype; IEA electronic annotation

Associated genes (3):
- PRDX1 (peroxiredoxin 1): implicated, IAGP
- THAP11 (THAP domain containing 11): implicated via orthology, IEA based on Thap11 (Mmu)
- MMACHC (metabolism of cobalamin associated C): implicated via orthology, IEA based on Mmachc (Mmu), mmachc (Dre) | implicated, IAGP
